# TG(20:2n6/18:4(6Z,9Z,12Z,15Z)/22:6(4Z,7Z,10Z,13Z,16Z,19Z))

Organism: Homo sapiens
Source: Harmonizome dataset HMDB Metabolites of Enzymes
Set type: metabolite
Association: protein-metabolite associations by manual literature curation
Measurement: association by literature curation

Genes (34):
P4HB, PNPLA3, MOGAT1, MOGAT3, APOA4, PNLIPRP1, CPT2, PLB1, SLC27A1, CEL, APOB, APOA1, APOC3, MGLL, DGAT2, APOE, APOA5, DGAT1, MTTP, CD36, CES1, LIPE, PNPLA4, LIPG, CETP,
LIPA, PNLIP, CPT1B, LPL, CPT1A, MOGAT2, PNLIPRP2, LIPF, LIPC

Link: http://www.hmdb.ca/metabolites/HMDB53587
